Organism: Homo sapiens
Source: Enrichr library Rare Diseases GeneRIF Gene Lists
Set type: genes associated with a disease
Resource: https://www.ncbi.nlm.nih.gov/gene/about-generif

Genes (71):
ABCG2, ABL1, ACSF3, AFF1, ALK, AMH, ANKS1B, ARID5B, ATM, AVEN, BCL2, BCL2L1, CASP3, CBFA2T3, CCND1, CD14, CEBPE, DLX3, ERCC2, ETV6, FBXW7, FLT1, FLT3, GNLY, HIF1A,
HLA-DPB1, IFNG, IGH, IKZF1, IL10, IL12A, IL18, IL4, IL4R, IL6, IRAK4, IRF4, KDR, KMT2A, KRAS, LTA, MDM2, MIR17HG, MIR210, MIR29A, MIR34A, MMP9, MSH2, MSH6, MTHFR,
MYC, NBN, NFKB1, NOTCH1, NQO1, PMS2, PRF1, PTEN, PTPN11, PTPRA, RMRP, RUNX1, SMARCAL1, SOX11, TIMP1, TLR9, TNF, TP53, TRG, VEGFA, XRCC1

Gene list: Non-Hodgkin lymphoma childhood
